Organism: Homo sapiens
Source: Enrichr library PheWeb 2019
Set type: genes mapped to variants associated with a trait
Resource: http://pheweb.sph.umich.edu/

Genes (9):
- AHR (aryl hydrocarbon receptor)
- CYYR1 (cysteine and tyrosine rich 1)
- DLK1 (delta like non-canonical Notch ligand 1)
- FBXL7 (F-box and leucine rich repeat protein 7)
- IL20RA (interleukin 20 receptor subunit alpha)
- IL6 (interleukin 6)
- MRRF (mitochondrial ribosome recycling factor)
- SEMA6A (semaphorin 6A)
- TLE3 (TLE family member 3, transcriptional corepressor)

Gene set: Opiates and related narcotics causing adverse effects in therapeutic use
